GO term: protein localization to plasma membrane
Species: Candida parapsilosis CDC317
Database: Gene Ontology annotations
Description: A process in which a protein is transported to, or maintained in, a specific location in the plasma membrane.
Identifier: GO:0072659
Parent terms: is a protein localization to membrane; is a protein localization to cell periphery
Child terms with annotated genes: Golgi to plasma membrane protein transport (3); endosome to plasma membrane protein transport (4)
Aspect: biological process
Evidence codes: IEA electronic annotation

Genes annotated directly (1):
- RAS1 (Ras family GTPase): acts upstream of or within, IEA

Further genes annotated to more specific terms (7):
RGD1, GEA2, GGA2, APL4, BUD7, ENT3, CPAR2_203120
